# synaptic transmission, GABAergic (GO:0051932)

Organism: Caenorhabditis elegans
Source: WormEnrichr library GO Biological Process AutoRIF
Set type: genes linked to the term through PubMed papers that mention both

Genes (55):
- ser-2 (G-protein coupled receptors family 1 profile domain-containing protein;Tyramine receptor Ser-2)
- unc-38 (Acetylcholine receptor subunit alpha-type unc-38)
- nlg-1 (Carboxylesterase type B domain-containing protein;Neuroligin-1)
- madd-4 (Protein madd-4)
- mec-15 (F-box/WD repeat-containing protein mec-15)
- lis-1 (Lissencephaly-1 homolog)
- gtl-2 (LSDAT_euk domain-containing protein)
- unc-46 (Lysosome-associated membrane glycoprotein 5)
- rpm-1 (E3 ubiquitin-protein ligase rpm-1)
- exp-1 (Gamma-aminobutyric acid receptor exp-1)
- unc-2 (Voltage-dependent calcium channel type A subunit alpha-1)
- pkc-1 (Protein kinase C;Protein kinase C-like 1B)
- unc-49 (Gamma-aminobutyric acid receptor subunit beta;Neur_chan_memb domain-containing protein;Neurotransmitter-gated ion-channel ligand-binding domain-containing protein;Neurotransmitter-gated ion-channel transmembrane domain-containing protein;uncharacterized protein)
- unc-25 (Glutamate decarboxylase;Glutamate decarboxylase 1)
- cav-1 (Caveolin;Caveolin-1)
- unc-63 (Acetylcholine receptor subunit alpha-type unc-63)
- casy-1 (Calsyntenin C-terminal domain-containing protein;Secreted calsyntenin-1)
- sph-1 (MARVEL domain-containing protein)
- cdka-1 (Cyclin-dependent kinase 5 activator 1)
- acr-2 (Acetylcholine receptor subunit beta-type acr-2)
- nkcc-1 (Solute carrier family 12 member 1;Solute carrier family 12 member 9)
- kcc-2 (K+/Cl-Cotransporter)
- ykt-6 (synaptobrevin family protein)
- lig-4 (DNA ligase IV)
- rab-3 (Ras-related protein Rab-3)
- glo-1 (Ras-related protein Rab)
- nud-1 (Nuclear migration protein nudC)
- nrx-1 (Neurexin-3-beta)
- rabx-5 (Rab5 GDP/GTP exchange factor)
- sfa-1 (Branchpoint-bridging protein)
- nud-2 (Protein nud-2)
- glb-1 (Globin-like protein)
- glo-4 (X-linked retinitis pigmentosa GTPase regulator homolog)
- cdk-5 (Cyclin-dependent-like kinase 5)
- dhc-1 (Dynein heavy chain, cytoplasmic)
- snf-11 (Transporter)
- snb-1 (Synaptobrevin-1)
- unc-122 (Olfactomedin-like domain-containing protein)
- unc-5 (Netrin receptor unc-5)
- exc-7 (RRM domain-containing protein)
- gtl-1 (TRPM SLOG domain-containing protein)
- unc-64 (Syntaxin-1A homolog)
- cav-2 (Caveolin-2)
- lgc-55 (Ligand-Gated ion Channel)
- acr-12 (AcetylCholine Receptor)
- egl-19 (Voltage-dependent L-type calcium channel subunit alpha)
- eel-1 (HECT-type E3 ubiquitin transferase)
- acr-3 (Acetylcholine receptor subunit beta-type acr-3)
- unc-47 (Vesicular GABA transporter)
- emb-27 (Cell division cycle protein 16 homolog)
- unc-104 (Kinesin-like protein unc-104)
- rab-5 (small monomeric GTPase)
- apm-3 (MHD domain-containing protein)
- unc-75 (RRM domain-containing protein)
- abts-1 (Anion exchange protein)
